Chromosome 8
Gallus gallus, miEAA, miRBase Chromosomes precursor

microRNAs (30):
gga-mir-6622, gga-mir-6653, gga-mir-1562, gga-mir-12281, gga-mir-1761, gga-mir-12282, gga-mir-6561, gga-mir-1610, gga-mir-6623, gga-mir-1618, gga-mir-1665, gga-mir-1655, gga-mir-199-2, gga-mir-1595, gga-mir-6665, gga-mir-6549, gga-mir-1675, gga-mir-1801, gga-mir-1809, gga-mir-6647, gga-mir-181b-1, gga-mir-181a-1, gga-mir-214, gga-mir-101-2, gga-mir-1620,
gga-mir-1633, gga-mir-1721, gga-mir-1589, gga-mir-214b, gga-mir-137
